Idiopathic diffuse interstitial fibrosis
Homo sapiens, Enrichr library Rare Diseases AutoRIF ARCHS4 Predictions

Set type: genes associated with a disease
Resource: https://amp.pharm.mssm.edu/geneshot/

Genes (200):
ABCD1, ACP2, ACSL1, ADORA2A, AMPD3, ANAPC2, ANXA11, AP5B1, APH1A, ARAP1, ARHGAP31, ARHGEF11, ARHGEF2, B4GALT5, BCL3, C1QA, C1QC, CAPG, CAPNS1, CAPZB, CCR5, CCRL2, CD14, CD274, CD4,
CD68, CEBPB, CHMP4B, CHPF2, CLCN7, CREG1, CTDSP1, CTSA, CTSB, CTSD, CTSH, CTSZ, CXCL16, CYBA, DHX58, DNM2, DRAM1, EFHD2, EHBP1L1, EHD1, EHD4, ELF4, ELL, EMILIN2, FBRS,
FCGRT, FLII, FLVCR2, FOSL2, FTL, FURIN, GAA, GAK, GNAI2, GNB2, GNS, GPR84, GRAMD1A, GRINA, GRN, HCK, HELZ2, HEXB, HLA-A, ICAM1, IER3, IFI30, IFNGR2, IL10RA, IL13RA1,
IL1RN, INF2, ISY1-RAB43, KHNYN, LAMP1, LAP3, LASP1, LGALS9, LILRB2, LILRB3, LILRB4, LITAF, LRP10, MAN2B1, MAP2K3, MAPKAPK2, METRNL, MGAT1, MGAT4B, MINK1, MMP14, MMP19, MOB3C, MOGS, MSC,
MVP, MYH9, MYO9B, NADK, NAGLU, NECTIN2, NFKB1, NFKB2, NFKBIE, NINJ1, NUCB1, OGFR, OSCAR, PACSIN2, PARP10, PARP12, PFKFB3, PIK3R5, PILRA, PIM3, PLAUR, PLEKHM2, PLEKHO2, PML, PNPLA6,
PPARD, PPP1R18, PRKCD, PSAP, PTPN1, RAB20, RAB35, RAB5C, RAB7B, RAPGEF1, RELB, RHOG, RIPK1, RNF19B, RNH1, RPS6KA1, RXRA, S100A11, SBNO2, SDF4, SEC61A1, SECTM1, SEPTIN9, SH3BP1, SIGLEC1,
SIGLEC9, SIRPA, SLAMF7, SLC15A3, SLC16A3, SLC2A6, SOCS3, SPHK1, SPI1, SPSB1, SQOR, SRC, STAT6, STK40, STXBP2, SZRD1, TAP1, TBC1D2B, TCIRG1, TFE3, TGFB1, TGOLN2, TICAM1, TLN1, TLR2,
TMBIM1, TMEM127, TMEM63B, TNFAIP2, TNFRSF14, TNFRSF1A, TNFRSF1B, TNIP1, TOM1, TPCN1, TPP1, TRAF1, TRIM25, TRIP10, TYMP, UNC93B1, UPF1, USF2, VASP, WDR1, WDR81, ZC3H12A, ZDHHC5, ZNF710, ZYX
